Kinome_2152
Homo sapiens, DSigDB

Evidence: kinase inhibitor profiling, Roche panel

Targets (2):
- CLK4 (CDC like kinase 4): Ki 5.01187 nM
- MAP4K5 (mitogen-activated protein kinase kinase kinase kinase 5): Ki 0.794328 nM
